Morphine addiction
Homo sapiens, miEAA, miRPathDB KEGG mature

microRNAs (8):
- hsa-miR-6816-3p
- hsa-miR-6821-5p
- hsa-miR-6731-3p
- hsa-miR-424-3p
- hsa-miR-330-5p
- hsa-miR-203a-3p
- hsa-miR-652-5p
- hsa-miR-219b-5p
